# Developmental malformations-deafness-dystonia syndrome ORPHA:79107

Organism: Homo sapiens
Source: Enrichr library Orphanet Augmented 2021
Set type: genes associated with a disease
Resource: http://www.orphadata.org/

Genes (101):
ZC3H3 ADISSP GNB2 COPE GNAI2 FLNA SNAPC2 ARPC1B XPO6 ZDHHC12 SF3A2 FLII CAP1 IMPDH1 MOB3A BAX TMSB4X ARPC4 CHTF8 IKBKG IKBKE NDOR1 ASF1B SLC10A3 CFL1
SF3B4 FAM110A PPP4C SLC75A1 EHD1 CHMP1A CCND3 SHKBP1 ACTG1 MYH9 BAK1 RHOA CNPY3 CSK RHOG PFN1 ACD PPP1CA SHISA5 CDK2AP2 TKT DCAF15 TAGLN2 CLIC1 FLOT2
CAPZB NOC4L VASP RGS19 REEP4 PDLIM7 SH3BGRL3 ILK THOC6 GRK6 ARHGDIA SIPA1 RIC8A RAB8A COTL1 ACTB FKBP1A MAP1S NRM PCBP1 PPP6R1 RNF4 TRAPPC1 MYD88 USB1
MIIP LASP1 PGLS SLC38A12 ZYX GRB2 TMEM39B LYPLA2 WDR1 NUP62 CAPN1 CNN2 RAVER1 E2F4 EFHD2 DDX39A PRELID1 ZNF296 DOK1 TWF2 G6PD DAXX TOR2A TACC3 GMIP
PPP1R18
